Organism: Homo sapiens
Source: Enrichr library Rare Diseases AutoRIF ARCHS4 Predictions
Set type: genes associated with a disease
Resource: https://amp.pharm.mssm.edu/geneshot/

Genes (200):
WAS, ACAP1, TCIRG1, C5AR1, RASGRP4, APBB1IP, NAIP, RIPOR2, CASP8, GMIP, MEFV, RASSF5, SELPLG, IFNG, RIN3, HCK, GPSM3, ARHGAP9, IL18RAP, APOBEC3G, MLKL, CD48, TMEM71, CDC42SE2, CD2,
ARHGAP4, LILRA5, THEMIS2, TNFAIP8, NCKAP1L, PTPRE, E4F1, GBP2, CRACR2A, DOCK8, MX2, ADGRE5, STK17B, PPM1M, RELT, LRRC25, CLEC12A, DPEP2, SIRPB1, EVI2B, HK3, FGD2, CYBB, CIMAP1B, TRAF6,
PIK3R5, MYBL1, IKZF1, TYMP, DTX3L, SAMHD1, RASAL3, PTPRC, SP100, IL10RA, B2M, PTAFR, CTSS, IL6R, ARHGDIB, AOAH, AKNA, SPI1, CSF2RB, CD4, SIGLEC14, ADCY7, CD53, MPEG1, TRIM22,
ARHGAP30, CD302, IL12RB1, SMAP2, ARRB2, VSIR, CFP, DOCK2, SLC12A6, CYTH4, EMB, BEST1, LILRB3, ADGRE4P, FYB1, SP110, LST1, SAMSN1, CD3E, NOD2, IL2RA, TLR2, PIK3AP1, LCP1, NLRC5,
ARHGAP25, AQP9, TMEM154, IL2RG, TIMM8AP1, CCDC88B, LILRB2, LPXN, TRAF3IP3, DOK2, CDC42SE1, APOL6, PILRA, LCP2, TRBV30, LRG1, WIPF1, MYO1F, PSD4, NCF4, SLC12A9, OSCAR, PARVG, IGSF6, NCF2,
ITGAM, PSTPIP1, PRKCH, APOBR, TRAV3, PLCB2, ZBP1, HLA-E, RNF149, NFAM1, DOCK10, STX11, TNFSF8, PTPN6, SYTL3, ARHGAP27, CSF1R, ARHGAP45, LILRB1, DDX59, IRF1, SLC11A1, IL22, RAC2, TAGAP,
SLA, ITGAX, GBP5, PCED1B, LILRA6, LILRA2, TNFRSF1B, ADGRE2, CLEC4E, LYN, FGD3, SIGLEC9, IL26, IL7R, PIK3CD, APOF, GGCX, CASP4, LSP1, CD3G, STK4, CYTIP, VAV1, NLRP12, TBXAS1,
SIRPB2, JAK3, DENND3, JAML, GPR65, FMNL1, ANKRD44, HRH2, TRAC, ITGAL, RHBDF2, FGR, ADA2, FES, AKAP13, MYO1G, CORO1A, CLEC7A, PTPN7, TLR8, IFFO1, LAPTM5, CYP4F3, OR6L2P, HCLS1

Gene set: Candidiasis familial chronic mucocutaneous autosomal recessive
